Organism: Homo sapiens
Source: Gene Ontology annotations
Aspect: molecular function
Evidence codes: EXP inferred from experiment

Genes annotated directly (3):
- ABCC5 (ATP binding cassette subfamily C member 5): enables, EXP PMID:10893247; EXP PMID:12637526; EXP PMID:12695538
- ABCC4 (ATP binding cassette subfamily C member 4 (PEL blood group)): enables, EXP PMID:11856762; EXP PMID:15454390
- ABCC11 (ATP binding cassette subfamily C member 11): enables, EXP PMID:12764137; EXP PMID:15537867

GO term: ABC-type 3',5'-cyclic GMP transmembrane transporter activity
Enables the transfer of a solute or solutes from one side of a membrane to the other according to the reaction: ATP + H2O + 3',5'-cyclic GMP(in) = ADP + phosphate + 3',5'-cyclic GMP(out).
Identifier: GO:1905948
Synonyms: 3',5'-cyclic GMP transmembrane-transporting ATPase activity; ATP-dependent 3',5'-cyclic GMP transmembrane transporter activity; ATPase-coupled cGMP transmembrane transporter activity
Parent terms: is a guanine nucleotide transmembrane transporter activity; is a purine ribonucleotide transmembrane transporter activity; is a ABC-type transporter activity
